Gene-disease associations from all sources, text mining included, DisGeNET
Organism: Homo sapiens
Each line gives the genes, then the name.

STEAP3 -> Dysplastic erythropoesis
PTEN -> Dysplastic gangliocytoma of cerebellum (Lhermitte-Duclos)
SF3B1, TET2 -> Dysplastic granulopoesis
MATN3 -> Dysplastic iliac wings
EGFR, ERBB2, TGFA, TP53 -> Dysplastic oral leukoplakia
CHRNG -> Dysplastic patella
GATA6, PTPN11, POLR3A -> Dysplastic pulmonary valve
TSPYL1 -> Dysplastic testes
MYRF -> Dysplastic tricuspid valve
HSPG2, MMP2, TIMP1 -> Dyssegmental dysplasia
CD274 -> Dyssegmental dysplasia, Rolland-Desbuquois type
MAOA -> Dyssocial Behavior
COL2A1 -> Dysspondyloenchondromatosis
THAP1, TOR1A, GCH1, GNAL -> Dystonia 6, torsion (disorder)
ANPEP, HSPA8, TRAF3, TOR1AIP1, LRRC7 -> Dystonia with Cerebellar Atrophy
TOR1A, ARSG -> Dystonia, Focal, Task-Specific
EMC1, EMC1-AS1 -> Dystonic posture
PAX3, MITF, SOX10 -> Dystopia canthorum
TTR -> Dystransthyretinemic Euthyroidal Hyperthyroxinemia
TRPV2, CYBB, DMD, GJA1, PRKN -> Dystrophic cardiomyopathy
TP53 -> Dystrophy of vulva
TGFBI, TBCD, MATN4, ACD -> Dystrophy, granular
ABO, ST3GAL4 -> E-selectin Measurement
HLA-A, PDLIM7 -> EBV-Related Hodgkin Lymphoma
PIK3CD, IL2RG, PIK3CA, PIK3CB, PIK3CG -> EBV-Related Lymphoma
CD70 -> EBV-Related Malignant Neoplasm
MCM6, MGAM, MGAM2, SLC5A10, LINC02558 -> ECOG Performance Status 1
EDAR -> ECTODERMAL DYSPLASIA 10A, HYPOHIDROTIC/HAIR/TOOTH TYPE, AUTOSOMAL DOMINANT
EDARADD -> ECTODERMAL DYSPLASIA 11B, HYPOHIDROTIC/HAIR/TOOTH TYPE, AUTOSOMAL DOMINANT
KDF1 -> ECTODERMAL DYSPLASIA 12, HYPOHIDROTIC/HAIR/TOOTH/NAIL TYPE
KREMEN1 -> ECTODERMAL DYSPLASIA 13, HAIR/TOOTH TYPE
TSPEAR-AS1, TSPEAR -> ECTODERMAL DYSPLASIA 14, HAIR/TOOTH TYPE WITH HYPOHIDROSIS
TSPEAR -> ECTODERMAL DYSPLASIA 14, HAIR/TOOTH TYPE WITH OR WITHOUT HYPOHIDROSIS
KRT74 -> ECTODERMAL DYSPLASIA 7, HAIR/NAIL TYPE
HOXC13, HOXC13-AS -> ECTODERMAL DYSPLASIA 9, HAIR/NAIL TYPE
NECTIN4 -> ECTODERMAL DYSPLASIA-SYNDACTYLY SYNDROME 1
FBN1 -> ECTOPIA LENTIS 1, ISOLATED, AUTOSOMAL DOMINANT
ADAMTSL4, ADAMTSL4-AS2 -> ECTOPIA LENTIS 2, ISOLATED, AUTOSOMAL RECESSIVE
TP63 -> ECTRODACTYLY, ECTODERMAL DYSPLASIA, AND CLEFT LIP/PALATE SYNDROME 3
C5 -> ECULIZUMAB, POOR RESPONSE TO
